Set: Supragingival Dental Plaque
Species: Homo sapiens
Database: Harmonizome dataset DisGeNET Gene-Disease Associations
Link: https://www.disgenet.org/browser/0/1/0/C0399452
Set type: disease
Association: gene-disease associations curated from genetic association studies
Measurement: genetic association by data aggregation from genome-wide association and other genetic association studies

Genes (7):
IL1B, LPO, LYZ, NDUFAB1, TAC1, TLR2, TLR4
